microRNA set: Arid4a
Species: Mus musculus
Database: miEAA, miRTarBase mature

microRNAs (5):
- mmu-miR-155-5p
- mmu-miR-3108-5p
- mmu-miR-34b-5p
- mmu-miR-377-3p
- mmu-miR-9-5p
